MEX3A (Homo sapiens): relations recorded in curated interaction databases

MEX3A interacts with CDX2 (BioGRID) [PMID 23408853]; CELF1 (BioGRID) [PMID 29395067]; CNOT1 (BioGRID) [PMID 36112059]; CNOT3 (BioGRID) [PMID 36112059]; CNOT6 (BioGRID) [PMID 36112059]; CNOT7 (BioGRID) [PMID 36112059]; CPEB4 (BioGRID) [PMID 29395067]; DAZL (BioGRID) [PMID 29395067]; DCAF4 (BioGRID) [PMID 37689310]; DDX3X (BioGRID) [PMID 29395067]; DVL3 (BioGRID) [PMID 36614043]; EGLN3 (BioGRID) [PMID 26972000]; EIF4ENIF1 (BioGRID) [PMID 29395067]; ERP44 (IntAct/BioGRID) [PMID 28514442, 33961781]; FAM120C (BioGRID) [PMID 29395067]; FMR1 (BioGRID) [PMID 29395067]; FUBP3 (BioGRID) [PMID 29395067]; G3BP1 (BioGRID) [PMID 26777405]; IGF2BP1 (BioGRID) [PMID 29395067]; IGF2BP2 (BioGRID) [PMID 29395067]; LAMA2 (BioGRID) [PMID 32792503]; LIN28A (IntAct) [PMID 34816099]; LINC00839 (BioGRID) [PMID 30631154]; LSM14A (BioGRID) [PMID 29395067]; MAPT (IntAct) [PMID 26269332].
MEX3A interacts with MEX3B (BioGRID) [PMID 29395067]; MOV10 (BioGRID) [PMID 29395067]; MSH2 (BioGRID) [PMID 36112059]; MYCN (BioGRID) [PMID 35013218]; NTRK1 (BioGRID) [PMID 25921289]; PABPC1 (BioGRID) [PMID 18779327, 29395067]; PAN2 (BioGRID) [PMID 36112059]; PRRC2A (BioGRID) [PMID 29395067]; PUM1 (BioGRID) [PMID 29395067]; R3HDM2 (BioGRID) [PMID 29395067]; RBM47 (BioGRID) [PMID 29395067]; RBMS1 (BioGRID) [PMID 29395067]; RC3H1 (BioGRID) [PMID 32460013]; RIGI (BioGRID) [PMID 32019099]; SCIN (BioGRID) [PMID 35490173]; STAU1 (BioGRID) [PMID 36232890]; TDRD3 (BioGRID) [PMID 29395067]; TRIM67 (BioGRID) [PMID 36215168]; UBAP2L (BioGRID) [PMID 29395067]; UBE2D2 (BioGRID) [PMID 29643511]; UBE2L3 (BioGRID) [PMID 29643511]; UCP3 (BioGRID) [PMID 30295819]; UNK (BioGRID) [PMID 29395067]; YTHDF2 (BioGRID) [PMID 29395067]; YTHDF3 (BioGRID) [PMID 29395067].
MEX3A interacts with ZC3H7A (BioGRID) [PMID 29395067]; ZC3HAV1 (BioGRID) [PMID 29395067]; ZFP36 (BioGRID) [PMID 29395067].